Structure: adult serotonergic SE2 neuron
Species: Drosophila melanogaster
Database: Alliance of Genome Resources curated wild-type expression
Description: Adult serotonergic SE2 neuron whose cell body is located in the posteriolateral subesophageal ganglion (Valles and White, 1988). This cluster consists of three cells (Giang et al., 2011).
Identifier: FBbt:00110951
Parent terms: is a adult serotonergic SEL neuron; is a serotonergic SE2 neuron; part of adult brain

Genes expressed here (2):
- ple (pale): (adult stage, in situ reporter) PMID:27936023
- Trhn (Tryptophan hydroxylase neuronal): (adult stage, in situ reporter) PMID:27936023
